Carpenter syndrome 2
Drosophila melanogaster, Alliance of Genome Resources disease annotations

A Carpenter syndrome characterized by multisuture craniosynostosis and polysyndactyly of the hands and feet, in association with abnormal left-right patterning and other features, most commonly obesity, umbilical hernia, cryptorchidism, and congenital heart disease that has material basis in homozygous or compound heterozygous mutation in the MEGF8 gene on chromosome 19q13.

Identifier: DOID:0061099
Synonyms: CRPT2; MEGF8-RELATED CARPENTER SYNDROME
Parent terms: is a autosomal recessive disease; is a Carpenter syndrome
Evidence codes: IEA electronic annotation

Associated genes (1):
- Megf8 (Multiple EGF like domains 8): implicated via orthology, IEA based on MEGF8 (Hsa)
